Organism: Mus musculus
Source: UniBind robust binding sites (part 2 of 5)
Method: ChIP-seq peaks with a well-placed motif match, within 1000 bases of a transcription start site; from most of the collection's experiments

Genes with a site, most supported first, continued:
T2, Qki, Mrpl18, Tcp1, Wtap, Riok2, Gm53028, Vmn2r101, Vmn2r102, Ppp2r1a, Gm49761, Zfp760, Zscan10, Kctd5, Eci1, Unkl, Sox8, Cerox1, Wdr90, Rab11fip3, Stk38, Mdga1, Zfand3, Gm50019, Gm50250,
Gm38099, Gm50222, Gm26549, Cyp4f39, Cyp4f17, Cyp4f16, Zfp414, 1110038B12Rik, Gm25744, Abcf1, Ppp1r11, Polr1has, Polr1h, Zfp57, Slc29a1, Frs3, Gm37966, Pot1b, Mpnd, Nudt12os, 1700016K05Rik, Gm20703, Snord92, Slc30a6, Yipf4,
Vit, Atl2, Arhgef33, Map4k3, ENSMUSG00000054957, Cox7a2l, Zfp36l2, ENSMUSG00000098920, Gm30794, Mettl4, 2700099C18Rik, Gm50009, Svil, Epc1, Rab18, Mkx, ENSMUSG00000117356, Mpp7, Wac, ENSMUSG00000117505, Riok3, Ttc39c, Osbpl1a, Cdh2, 4921533I20Rik,
Rnf138, Slc25a46, ENSMUSG00000092124, ENSMUSG00000097413, Apc, Nme5, Brd8dc, Reep2, C330008A17Rik, Gm10544, Spry4, Tcerg1, Mcc, Tnfaip8, Tcof1, Pde6a, Fech, Gnal, Ptpn2, Rnmt, Mims1, ENSMUSG00000117984, Ska1, ENSMUSG00000088144, Dym,
ENSMUSG00000094153, Setbp1, Cyb5a, ENSMUSG00000089744, Gm45871, Cpt1a, Ppp6r3, 1810055G02Rik, Gm36608, ENSMUSG00000117739, Gm50375, ENSMUSG00000024869, Gm16312, Nudt8, 4833408A19Rik, 2010003K11Rik, Sf3b2, Gm50203, Efemp2, Kat5, Map3k11, Pcnx3, Gm50315, Rtn3, Plaat3,
Gm25855, Gm25894, ENSMUSG00000108414, Taf6l, Polr2g, Hnrnpul2, Ttc9c, Tmem258, Olfr1421-ps1, ENSMUSG00000118126, Vldlr, Gm50425, 9130016M20Rik, Gm50257, Ifit2, Pank1, Tnks2, Fgfbp3, Exoc6, Ffar4, Pdlim1, Sorbs1, Blnk, Mir8091, Dnmbp,
Fbxw4, Zdhhc6, Gm32441, Ablim1, Acbd7, Gm13183, Optn, Nudt5, Cdc123, Gm13389, Sfmbt2, Prkcq, Rsu1, Gm13270, Cubn, Stam, Stamos, Plxdc2, Mllt10, Bmi1, Arhgap21, Gm13375, Hnmt, Gm13415, Pnpla7,
Mrpl41, Sapcd2, Tmem141, Cfap77, Zer1, Bbln, Naif1, Gm37169, Dpm2, ENSMUSG00000089596, ENSMUSG00000083533, ENSMUSG00000084768, Pdcl, Zbtb6, Gpr21, ENSMUSG00000105046, Gm13589, Wdr38, ENSMUSG00000085755, Zeb2os, ENSMUSG00000098566, Tanc1, Gm13571, Gca, Cobll1,
ENSMUSG00000086881, ENSMUSG00000027022, Gm13647, ENSMUSG00000084794, ENSMUSG00000085001, Sp3os, Nfe2l2, E030042O20Rik, Ube2e3, Dusp19, Nup35, Fam171b, Nup160, Fnbp4, Harbi1, Alkbh3, ENSMUSG00000085417, Slc1a2, Nat10, Lmo2, Qser1, Paupar, Ano3, Chrm5, Gjd2,
Gjd2os, Aqr, Meis2, ENSMUSG00000099470, Itpka, Snap23, Cdan1, Ppip5k1, Serf2, Frmd5, Galk2, Fgf7, Tmem87b, Zc3h6, Ttl, ENSMUSG00000087151, ENSMUSG00000081888, F830045P16Rik, Prnp, Prn, Gm14052, Gpcpd1, Crls1, Gm14104, Gm36967,
ENSMUSG00000082849, ENSMUSG00000085504, Bfsp1, Kat14, Pet117, Napb, Cstdc2, Zfp120, Mcts2, Id1, Ttll9, Tm9sf4, Pofut1, Raly, ENSMUSG00000085010, Ergic3, 6430550D23Rik, ENSMUSG00000080880, Samhd1, Gm14255, Ctsa, Neurl2, Trp53rka, Prex1, Trp53rkb,
Gm14321, Pard6b, ENSMUSG00000080415, Zfp217, Phactr3, Gid8, Pkia, Mir3092, Fndc3b, ENSMUSG00000109716, Lrrc34, Lrriq4, Gm29135, ENSMUSG00000098254, Gm11548, Exosc9, Ccna2, Hspa4l, Jade1, ENSMUSG00000103843, Setd7, Trpc4, ENSMUSG00000106553, Igsf10, Gm38186,
4931440P22Rik, Sptssb, Gm37685, Tmem144, Pdgfc, Npy2r, Sfrp2, Fbxw7, Lrba, 1700113A16Rik, ENSMUSG00000097280, Gm3764, Mir7011, Rit1, Fdps, ENSMUSG00000105204, Thbs3, Pmvk, Jtb, Rorc, Gm38411, Gm15264, Gm26594, Mrps21, Vps45,
ENSMUSG00000106431, H3c15, Gm21960, Gm43534, ENSMUSG00000095260, ENSMUSG00000094812, ENSMUSG00000087610, Lix1l, Rbm8a, 6330549D23Rik, 4930442L01Rik, Phgdh, Igsf3, Gm42938, Csde1, Bcas2, ENSMUSG00000089999, Kcnd3os, Psma5, ENSMUSG00000085102, Mybphl, Taf13, Rnpc3, S1pr1, Gm9889,
Dph5, ENSMUSG00000105233, Rrh, Gm43524, Lef1, ENSMUSG00000106130, Nfkb1, Tspan5, Stpg2, Pdlim5, Gm24457, Gm43614, Dnai3, Gm22078, Prkacb, Adgrl2, Gm43573, ENSMUSG00000106515, Ptgfr, Gm43618, ENSMUSG00000058508, Cryz, Tyw3, Asph, ENSMUSG00000092724,
Prdm13, Mob3b, Bag1, Chmp5, Ube2r2, Unc13b, Tln1, Creb3, Clta, Zcchc7, Slc25a51, Tgfbr1, Alg2, Sec61b, Msantd3, Gm26424, ENSMUSG00000085654, Txn1, Tnc, Tle1, ENSMUSG00000087540, Mtap, Ift74, Usp1, Dock7,
ENSMUSG00000104479, Cachd1, Jak1, E130102H24Rik, Pcsk9, Pars2, Gm12802, Tut4, Cc2d1b, Gm12743, Kti12, Agbl4, Efcab14, ENSMUSG00000028698, Ipp, Tmem69, Hectd3, Eif2b3, Rps8, Snord55, Kif2c, Rnf220, Dph2, Ccdc30, Cited4,
ENSMUSG00000087307, Eva1b, Ago1, Gjb3, Zscan20, Phc2, Ccdc28b, Gm25261, Ptpru, ENSMUSG00000087911, Ahdc1, Map3k6, ENSMUSG00000083241, Nudc, Arid1a, Gm29942, Hmgn2, Fuca1, E2f2, Lactbl1, Mir6399, Hp1bp3, ENSMUSG00000078519, Camk2n1, Capzb,
Mrto4, Emc1, Igsf21, Pdpn, Pramel12, Mthfr, Tmem201, Gm9768, Rnf207, Tprg1l, Plch2, Agrn, Gm43111, Abcb1b, Gm5106, Abcb4, Gm37153, Sema3d, Sema3a, Gm26954, 4921504A21Rik, Magi2, Gm29254, Phtf2, Tmem60,
Ptpn12, Slc26a5, ENSMUSG00000105987, ENSMUSG00000086769, Agap3, ENSMUSG00000097561, Agbl5, Abhd1, Nrbp1, Fndc4, Maea, Nelfa, Gm43459, Zfyve28, Cfap99, Acox3, Grpel1, Tada2b, Cfap184, Otop1, Cpeb2, Tapt1, Gm42984, Qdpr, Med28,
Dhx15, 9230114K14Rik, Gm42481, Pgcka1, Gm43837, Tlr6, Wdr19, Gm43311, Ugdh, ENSMUSG00000107125, Gabra2, Atp10d, Gm17207, Lnx1, Cracd, ENSMUSG00000072852, Rest, Ythdc1, Npffr2, Cdkl2, Sdad1, 2010109A12Rik, Ccni, Anxa3, Lin54,
ENSMUSG00000088742, Gpat3, Arhgap24, ENSMUSG00000104684, Aff1, Gm43547, ENSMUSG00000097877, Lrrc8d, Gm43593, Slc26a1, Fbrsl1, Gm42596, E130006D01Rik, Alkbh2, Oasl2, Acads, Spring1, Rnft2, Gm43052, Gm42917, Ppp1cc, Hvcn1, Gm15842, Gm43359, AI480526,
Setd1b, Clip1, Hip1r, Cdk2ap1, Snrnp35, ENSMUSG00000104932, Vkorc1l1, Castor2, Gm15627, Cldn3, Tmem120a, Gm43012, Ephb4, Pop7, 9130604C24Rik, Ppp1r35, Lamtor4, Dnaaf5, ENSMUSG00000086873, Get4, Gm26938, Chst12, Radil, Ints15, Rac1,
Smurf1, Cdk8, Gtf3a, Pdx1, Plut, Slc46a3, 5930430L01Rik, Tex26, Gngt1, Asb4, Tac1, Glcci1, Ing3, Wasl, Zfp800, Gcc1, Snd1, Impdh1, Hilpda, Opn1sw, Nrf1, Gm13844, Exoc4, Gm1401, Gm13853,
Cyren, Atp6v0a4, Dennd2a, Ssbp1, Trbv12-2, Tcaf1, Cntnap2, Mir704, Sspo, Gimap4, Igf2bp3, Tra2a, ENSMUSG00000098536, ENSMUSG00000099068, Hoxa11, ENSMUSG00000098435, ENSMUSG00000098683, ENSMUSG00000098717, ENSMUSG00000098969, Tax1bp1, Gm43966, ENSMUSG00000081872, Ndnf, Gm44052, ENSMUSG00000107799,
Rpl34-ps1, Thnsl2, Immt, Snord94, Slc4a5, Vax2os, ENSMUSG00000098591, Gm10445, Gm43588, Tgfa, Mxd1, Snrnp27, Prokr1, Eefsec, ENSMUSG00000107561, Mcm2, Iqsec1, Prickle2, Kbtbd8, ENSMUSG00000085413, Gm43942, ENSMUSG00000098674, Bhlhe40, 0610040F04Rik, Edem1,
Ttll3, Vhl, Gm15082, Gm44079, Mkrn2os, Csgalnact2, Zfp9, Adipor2, Gm44148, Phc1, Slc2a3, Necap1, Lrrc23, Ing4, Gm44597, Nop2, Gapdh, Mrpl51, Ncapd2, Cd9, ENSMUSG00000101162, Ntf3, Parp11, Rhno1, Gm44251,
Grin2b, Gm26653, Gm26666, Amn1, Ppp6r1, Gm44878, Hspbp1, Fiz1, Zfp773, Zfp418, Zik1, Zscan18, Crx, Ass-ps1, Sae1, Tmem160, ENSMUSG00000097266, Ppp1r37, Relb, Pvr, ENSMUSG00000090075, Megf8, Hnrnpul1, Coq8b, Hipk4,
2310022A10Rik, Supt5, Fbxo17, Zfp568, Zfp260, Cox6b1, Gm44806, Gm20449, AW146154, Irf3, Bcl2l12, Gm45669, Rps11, Bax, Dhdh, Plekha4, Ppp1r15a, Bcat2, Tmem143, Syngr4, Selenos, Gm45081, Asb7, A730056A06Rik, Rgma,
Chaserr, Mir9-3, Gm45168, Kif7, Pex11a, Wdr93, Fes, Sec11a, 2900076A07Rik, Fah, Tmem126a, Gm44907, Dlg2, Alg8, Emsy, Thap12, ENSMUSG00000086477, Gdpd5, ENSMUSG00000108985, Ppme1, C2cd3, ENSMUSG00000099137, Arhgef17, Inppl1, Stim1,
Ric3, Trim66, Ipo7, Adm, Btbd10, Far1os, Spon1, Calca, Plekha7, Gm44777, Gm4366, Smg1, 4930583K01Rik, Ldaf1, Gm45847, Gm45846, Katnip, Gtf3c1, Sbk1, Bola2, Tlcd3b, Doc2a, Tbc1d10b, Zfp553, Ctf1,
Gm44850, Gm32816, Bag3, Hmx3, Eef1akmt2, Fgfr2, 9430038I01Rik, Phrf1, Taldo1, Tspan32os, ENSMUSG00000098859, Gm38095, Mcoln1, ENSMUSG00000084603, Cers4, Gm31135, ENSMUSG00000108941, Tnfsf13b, 3930402G23Rik, Gm33175, Sox1, Cul4a, BB014433, Ckap2, Gm45555,
Tacc1, Gm45251, Gm45267, Unc5d, Gm45349, Tnks, Mtmr7, ENSMUSG00000110260, Helt, Acsl1, Stox2, Cldn22, Hand2os1, Gm34099, Gm45534, 4930512H18Rik, Ddx60, Gm45418, Gm24580, Psd3, 1700125H03Rik, Zfp869, Lpar2, Borcs8, ENSMUSG00000079033,
Mpv17l2, Abhd8, Ccdc194, Med26, Gm45903, Nr3c2, ENSMUSG00000064926, Otud4, Anapc10, Abce1, Tbc1d9, ENSMUSG00000074228, Elmod2, Adgre5, Mri1, Fbxw9, A230103J11Rik, Dhps, Vps35, Orc6, ENSMUSG00000090043, Nod2, Chd9, Gm45640, Gm45666,
Mt1, Usb1, Zfp319, Mmp15, Cfap20, Gm45391, ENSMUSG00000110630, Kctd19, Thap11, Rfwd3, Gm15898, Cibar2, Gm26971, Mir7687, 1700016A09Rik, Gm27021, Map1lc3b, Gm45833, Snai3, Rnf166, Ctu2, Spire2, Def8, 4732419C18Rik, Gm45866,
2310022B05Rik, Fam89a, Rbm34, Gm45746, Zfp1006, Cfap300, Arhgap42, Maml2, Fam76b, Cwc15, Kdm4d, Cep295, Gm5119, Zfp846, Mir7081, Tyk2, Cdkn2d, Zfp809, Gm32171, Hyls1, Pate2, Slc37a2, Gm48081, Gm48710, Gm35835,
Gm29909, Nlrx1, Abcg4, Gm48604, C2cd2l, H2ax, Gm48853, Vps11, ENSMUSG00000060380, Ift46, Bace1, ENSMUSG00000111236, Pts, Gm47077, Dixdc1, Fdxacb1, Cfap68, Ppp2r1b, Sik2, Exph5, Dmxl2, Ireb2, Fbxo22, Hmg20a, Peak1,
Neil1, Stra6, 1600029O15Rik, Adpgk, Lrrc49, ENSMUSG00000111033, Gm10653, Dennd4a, Ints14, Clpx, Rbpms2, Zfp609, C2cd4b, Myo1e, ENSMUSG00000098959, Nedd4, ENSMUSG00000096559, Gm37710, Rab27a, Atosa, C920006O11Rik, Myo6, Gm48387, Gm37307, Ube3d,
Snap91, ENSMUSG00000087731, Trim43a, Slc9a9, Xrn1, Tfdp2, ENSMUSG00000102097, Armc8, Gm8661, Ppp2r3a, Mrpl3, Col6a6, Hyal1, Rbm5, ENSMUSG00000088955, Gm38134, Apeh, Usp19, Gm38366, Gm49209, ENSMUSG00000095798, ENSMUSG00000025646, Cspg5, Gm42775, Prss44,
Mir128-2, Wdr48, Gm2449, Mobp, ENSMUSG00000111533, Trak1, 1700048O20Rik, Gm49343, Ano10, Gm47126, Tcaim, Gm47146, ENSMUSG00000082617, Porcn, Fundc1, Elk1, Snora69, Upf3b, Nkap, Bcorl1, Slc25a14, Rbmx2, Htatsf1, Rbmx, F8,
Gm14748, Tmem47, Arx, Efnb1, Slc7a3, Med12, Atp7a, Cysltr1, Hmgn5, Klhl4, Armcx1, Armcx3, BC065397, Tmsb15b2, Prps1, Gucy2f, Fam120c, Nbdy, ENSMUSG00000109128, Sms, Eif2s3y, Rp1, Gm37587, Gm37567, Npbwr1,
ENSMUSG00000079671, Snhg6, Cops5, Trpa1, Efhc1, ENSMUSG00000085507, Mir30c-2, Gm27028, Gm9884, Spata31e2, Ptp4a1, Gm37591, Prim2, 1700001G17Rik, Zfp451, Bend6, Plekhb2, Gm33222, ENSMUSG00000104201, Gm26805, Npas2, Il18rap, Slc9a2, Slc67a2, Gm8176,
ENSMUSG00000097063, Gulp1, Slc40a1, Stk-ps2, Gm28055, Nab1, Asnsd1, Gm28551, Asdurf, ENSMUSG00000089245, Sf3b1, Mob4, Satb2, Sgo2a, Cdk15, Gm26813, Nop58, Gm26287, Gm11587, ENSMUSG00000086009, Ino80dos, Ndufs1, ENSMUSG00000094290, ENSMUSG00000087561, Ccnyl1,
2810408I11Rik, Fzd5, Gm28923, Acadl, Myl1, Gm37100, Gm16236, Mreg, Smarcal1, Igfbp5, Tmbim1, Speg, Gm15179, Gmppa, Chpf, ENSMUSG00000100553, Gm28387, Fam124b, Ccl20, Pid1, Gm37738, Armc9, Nucleolin, ENSMUSG00000073627, Pde6d,
Cops7b, Gm38010, Gm28375, Akp-ps1, Ngef, Neu2, Inpp5d, Gm19582, Gm15376, Gm29538, Arl4c, Klhl30, Gm28382, Capn10, Kif1a, Stk25, Gm28536, Slco4c1, Pam, Relch, ENSMUSG00000101330, Cdh7, ENSMUSG00000097648, Gm37745, Cfap221,
3110009E18Rik, Gm29344, Celrr, Gm38026, Zranb3, R3hdm1, ENSMUSG00000100257, Gm29427, Mapkapk2, Rassf5, Pm20d1, ENSMUSG00000088779, Cdk18, Gm29629, Plekha6, Tmem183a, Adipor1, Kdm5b, Ppp1r12b, Gm37949, Ube2t, ENSMUSG00000097988, Gm26642, Timm17a, Csrp1,
Gm37799, ENSMUSG00000097448, Nr5a2, Gm4258, Gm37777, Brinp3, Gm29514, Pdc, Hmcn1, ENSMUSG00000096851, Gm37671, Ivns1abp, ENSMUSG00000100954, ENSMUSG00000100702, Lamc2, ENSMUSG00000102404, Rgs16, Gm29290, Xpr1, Tor1aip1, Gm37648, ENSMUSG00000101523, Fam20b, Gm28693, Gm38039,
Rc3h1, Gm37362, Klhl20, Gm37638, Fasl, Gm27616, Fmo1, Gm37644, Nme7, Blzf1, Sft2d2, Gm18407, Gm16701, ENSMUSG00000102548, Rxrg, Mpz, Sdhc, Gm37154, Klhdc9, Usf1, Tstd1, F11r, Slamf7, Slamf1, Casq1,
Gm36937, Tagln2, Cadm3, Or6p1, Gm17966, Gm38328, Spmip3, Tfb2m, Cnst, Gm38169, H3f3a, Cnih3, Enah, Gm37516, Gm37986, Gm38332, C130074G19Rik, A730004F24Rik, D1Pas1, Gm37912, Esrrg, Ush2a, Kcnk2, ENSMUSG00000104507, Gm38122,
Ppp2r5a, ENSMUSG00000102246, Ints7, Dtl, Lpgat1, Mir3473c, Sertad4, Gm15872, Plxna2, Gm25369, Gm21781, Syne1, ENSMUSG00000096553, Ulbp1, Zc3h12d, Shprh, Utrn, Plagl1, C330004P14Rik, Gm47769, Txlnb, Gm20655, Heca, Ccdc28a, ENSMUSG00000096977,
Gm48714, ENSMUSG00000111447, Mir6413, Bclaf1, ENSMUSG00000069713, Mtfr2, Gm33728, E030030I06Rik, ENSMUSG00000044268, Gm17794, Rps12, Gm23130, Enpp1, Gm40617, Gm36908, ENSMUSG00000112803, Arhgap18, Mtcl3, ENSMUSG00000056316, Gm48093, Rwdd1, Gm48045, Trappc3l, ENSMUSG00000111876, Gm26564,
Tspyl4, Nt5dc1, Traf3ip2, Gm16364, Gm48839, Gm8055, Slc60a2a, Gm47598, Wasf1, Cdc40, Fig4, Ak9, Gm47473, Zbtb24, Cep57l1, Ostm1, Mtres1, Gm22503, Gm47392, Prep, Lin28b, Gm18120, Gopc, Gm47623, Cep85l,
Gm47641, Gm36595, P4ha1, Micu1, Dnajb12, Unc5b, ENSMUSG00000093573, ENSMUSG00000104762, Ppa1, Col13a1, Gm5424, ENSMUSG00000105203, Ddx21, Gm47257, Mir7215, Gm26479, Hnrnph3, Gm16143, Pbld1, Dnajc12, Gm31763, Gm47531, Ank3, Ccdc6, Gm48023,
Cisd1, Zwint, ENSMUSG00000112789, Mif, Smarcb1, Mmp11, Gm867, Pttg1ip, Tspear, ENSMUSG00000084496, ENSMUSG00000112224, 2610008E11Rik, Shc2, Gm47163, Gzmm, Polrmt, E130317F20Rik, Sbno2, Atp5f1d, Atp8b3, Adat3, Scamp4, Btbd2, Mob3a, Izumo4,
Lmnb2, ENSMUSG00000083808, Gng7, Pias4, ENSMUSG00000085779, Atcay, Fzr1, Smim44, Gm16104, Ncln, Tcp11l2, Rfx4, Ric8b, ENSMUSG00000112613, Gm16271, Gm48306, Washc3, Spic, Slc5a8, Gm47591, Gm18670, Gm47589, ENSMUSG00000110794, Gm49783, Nr2c1,
Tmcc3, Gm47724, Dcn, ENSMUSG00000079183, Gm34574, ENSMUSG00000112544, Gm17870, ENSMUSG00000112245, Cep290, Tmtc3, Alx1, Gm48206, Ppfia2, Myf6, Gm23105, Gm36283, ENSMUSG00000088554, Nav3, Gm47339, Gm17849, Nap1l1, Phlda1, Gm47865, ENSMUSG00000112822, Mdm2,
Gm47958, Gm47024, Gm47026, Grip1, Helb, 4921513I03Rik, Gm48202, Wif1, Gm48435, Gm48591, Xpot, Srgap1, Tafa2, Lrig3, Dtx3, F420014N23Rik, ENSMUSG00000040195, ENSMUSG00000087163, ENSMUSG00000112909, Baz2a, Mip, Gm23182, Myl6, Pa2g4, Mir6917,
Gm9182, Ormdl2, Sarnp, Or10i1-ps1, Or9r3, Limk2, Gm11032, Mir7651, H2az2, ENSMUSG00000079988, Ccm2, Tns3, Fignl1, Ddc, Sec61g, Egfr, Gm12016, Gm12023, Meis1, Spred2, Gm26253, Peli1, Vps54, Xpo1, ENSMUSG00000086439,
Vrk2, ENSMUSG00000068314, ENSMUSG00000081658, Ccdc88a, Fem1al, Chac2, Gm12108, Gm12111, Lcp2, Insyn2b, ENSMUSG00000064577, ENSMUSG00000081571, ENSMUSG00000087296, Mat2b, Ccng1, Gabra1, Pttg1, Gm12155, Ublcp1, Gm37312, Sft2d1rt, Mir8100, Irgm1, Or2t26, Cnot6,
ENSMUSG00000092894, ENSMUSG00000080487, Canx, Zfp354c, Zfp454, ENSMUSG00000072982, Nhp2, Sec24a, Gm12207, Tcf7, Mir7671, Irf1, Sparc, G3bp1, Nmur2, Trim11, 2310058D17Rik, ENSMUSG00000072902, Guk1, Wnt3a, Flcn, ENSMUSG00000087249, ENSMUSG00000088950, ENSMUSG00000085551, ENSMUSG00000098502,
Drg2, ENSMUSG00000088956, Shmt1, Mfap4, Sack1g, Slc5a10, Adora2b, Zswim7, Ttc19, Pigl, Ncor1, ENSMUSG00000077457, ENSMUSG00000085762, ENSMUSG00000086674, ENSMUSG00000086677, ENSMUSG00000085113, Zkscan6, Stx8, Cfap52, Vamp2, Kcnab3os, Tmem88, Cd68, Tnfsf13os, Nlgn2,
Ybx2, Phf23, Acadvl, Dlg4, Cxcl16, Zmynd15, Gm12320, Rabep1, Slc13a5, ENSMUSG00000084599, Smtnl2, Haspin, ENSMUSG00000093164, Mnt, Tlcd2, Scarf1, Tlcd3a, Abr, Ssh2, Gm24989, Trp53i13, Pipox, Flot2, Eral1, Pigs,
Tmem97, Nlk, Ccnq, AU040972, ENSMUSG00000070354, Evi2a, ENSMUSG00000084969, Utp6, Rnf135, Spaca3, 4930507D10Rik, Gm11426, Slfn8, Snord7, Ccl4, Hnf1b, Lhx1, Ca4, Gm11479, Gm11490, Septin4, Supt4a, Srsf1, Akap1, Gm23507,
Scpep1os, Elobl, Dgke, B230206L02Rik, Tob1, Mrpl27, Eme1, Itga3, Spop, Gm11522, ENSMUSG00000084856, Phospho1, Gm24725, Ube2z, Gm11539, ENSMUSG00000078706, Gm11532, ENSMUSG00000085586, ENSMUSG00000093004, B230217C12Rik, ENSMUSG00000093013, Rpl19, Gm11632, Gm20644, Ppp1r1b,
Gm23451, Tns4, Cnp, Dnajc7, Atp6v0a1, Retreg3, Tubg1, ENSMUSG00000092762, ENSMUSG00000065944, Pyy, Lsm12, ENSMUSG00000081677, Gm11627, Meioc, Eftud2, Dnaaf19, Plcd3, Acbd4, ENSMUSG00000092371, ENSMUSG00000085360, Wnt3, Gm8738, Mrc2, ENSMUSG00000088400, Cep95,
Smurf2, ENSMUSG00000099125, Pitpnc1, Gm11716, Gm11712, Gm11722, Gm11649, Prkca, ENSMUSG00000086078, Cep112, Gm15642, ENSMUSG00000080530, ENSMUSG00000086733, Prkar1a, Fam20a, Abca9, Abca5, Map2k6, Kcnj2, Sox9, Cog1, Vcf1, Gprc5c, Cdr2l, Nt5c,
Grb2, Tmem94, Llgl2, Recql5os1, Wbp2, Aanat, Sec14l1, Septin9, Afmid, Tk1, Pgs1, Gm11747, Cbx8, Ccdc40, Tbc1d16, Rnf213, Gm11761, ENSMUSG00000088670, Chmp6, Arhgdia, ENSMUSG00000102881, Alyref, Anapc11, Pcyt2, Csnk1d,
ENSMUSG00000082510, Tex19.2, Ogfod3, Cybc1, Wdr45b, Rab10os, Sf3b6, ENSMUSG00000042976, Ttc32, ENSMUSG00000103287, ENSMUSG00000113009, ENSMUSG00000097627, Gm35208, Ddx1, Gm49374, Lpin1, Gm22748, Gm48290, Gm49957, Rrm2, 4930480M12Rik, Gm29687, Rsad2, Fam110c, Lamb1,
Hbp1, ENSMUSG00000112171, Ube2frt, Gm25438, ENSMUSG00000105215, Etv1, Ifrd1, Dock4, Zfp277, Gm47369, Dnajb9, Mir5627, Stxbp6, Gm36971, Foxg1, Coch, ENSMUSG00000064663, ENSMUSG00000112412, Gm47552, ENSMUSG00000096349, Baz1a, Gm20403, Gm24296, Psma6, Fbxo33,
ENSMUSG00000113429, Gm47490, Rps29, ENSMUSG00000099021, ENSMUSG00000105788, ENSMUSG00000106279, Gm47545, Pole2, Klhdc1, Gm3086, Pygl, Timm9, 4930404H11Rik, Lrrc9, Dhrs7l, 4930447C04Rik, Six1, Trmt5, Slc38a6, Prkch, Dbpht2, Gm11042, ENSMUSG00000113031, Kcnh5, Mthfd1,
Gm47525, Gm47218, Max, ENSMUSG00000088822, ENSMUSG00000098601, Gm48780, Actn1, ENSMUSG00000088158, Mir1843a, Scarna3b, Gm30025, Exd2, Gm47852, Susd6, Gm47941, 1700052I22Rik, S2bpcox16, Synj2bp, Gm17191, ENSMUSG00000091947, Gm48242, Rgs6, Dcaf4, Acot1, Acot4,
ENSMUSG00000113475, Entpd5, Rnf113a2, Aldh6a1, Lin52, Vsx2, Eif2b2, Mlh3, Esrrb, ENSMUSG00000088403, Gstz1, Pomt2, Ahsa1, ENSMUSG00000106561, Slirp, ENSMUSG00000079036, Gm18620, Gm54546, Gm8378, Sel1l, Zc3h14, Gm48296, Gm48381, Fbln5, Slc24a4,
ENSMUSG00000055271, Gsc, ENSMUSG00000114826, Bdkrb2, 1700121N20Rik, Ccnk, DQ267102, ENSMUSG00000099132, ENSMUSG00000112940, 1700001K19Rik, Gm26912, ENSMUSG00000097081, Gm266, Snora28, Klc1, 5033406O09Rik, Gm47474, ENSMUSG00000092683, ENSMUSG00000092737, ENSMUSG00000104594, ENSMUSG00000092748, Rapgef5, D230030E09Rik, ENSMUSG00000096107, Net1,
ENSMUSG00000113717, Gm35413, Gm47514, ENSMUSG00000113241, Gm48262, Wdr37, Gm48889, Zp4-ps, Gm47487, Actn2, B230303A05Rik, Sugct, Gm5628, Gm48800, Epdr1, Zscan12, H4c11, H1f5, Gm11290, Vmn1r-ps94, Vmn1r192, C230035I16Rik, Btn2a2, ENSMUSG00000088030, H3c3,
H3c2, ENSMUSG00000106203, H4c1, H2bc1, H2ac1, Carmil1, Sox4, A330102I10Rik, 4930401O12Rik, Gm48073, Serpinb6a, 1110046J04Rik, Nqo2, ENSMUSG00000113883, Fam217a, Tex56, Gm22126, Fars2, Lyrm4, Gm48767, ENSMUSG00000114851, ENSMUSG00000114708, ENSMUSG00000114297, ENSMUSG00000100760, Gm29458,
Gm46411, Rreb1, Gm47991, ENSMUSG00000114491, Tfap2a, Pak1ip1, A730081D07Rik, Nedd9, Gm26877, ENSMUSG00000085759, Gm15813, Ranbp9, Gm5083, Gm34276, Gm48325, Id4, Card19, Fgd3, Tes3-ps, Ecm2, Omd, Ogn, Shc3, Gm16248, Thoc3,
Unc5a, Nsd1, Lman2, Grk6, Ddx41, ENSMUSG00000114633, Pcbd2, ENSMUSG00000098328, ENSMUSG00000098614, ENSMUSG00000098732, ENSMUSG00000097399, Kif27, Gm34245, ENSMUSG00000021557, Gm46419, Tut7, ENSMUSG00000114354, Gm35333, Gm48500, Gm3325, Gm48691, Platr25, Gm5141, Fbp2, Aopep,
Fancc, ENSMUSG00000113459, Gm47390, Gm47418, Cdc14b, 1810034E14Rik, Gm4810, Cntnap3, Zfp458, Gm17039, Gm28044, Zfp953, Zfp459, Zfp729a, ENSMUSG00000114923, Zfp85, Zfp493, Krabd5, 4930525G20Rik, ENSMUSG00000113121, Gm48593, Ube2ql1, Ice1, ENSMUSG00000114038, Cep72,
Slc9a3, Sdha, Ccdc127, Zfp825, Gm49763, ENSMUSG00000074800, Mir682, Glrx, ENSMUSG00000114366, Arsk, Slf1, 2210408I21Rik, ENSMUSG00000089827, Lysmd3, ENSMUSG00000097793, ENSMUSG00000050334, Mir9-2, ENSMUSG00000102969, LOC118568041, Snord138, Gm29540, Tent2, Gm48287, Wdr41, Pde8b,
Gm48731, Lncenc1, Foxd1, Gm47550, ENSMUSG00000097828, Bdp1, Kdg4, ENSMUSG00000104214, Mast4, ENSMUSG00000096642, ENSMUSG00000042590, AI197445, Plk2, Gpbp1, Mtrex, Dhx29, ENSMUSG00000114962, 4930544M13Rik, 4930467J12Rik, Isl1, Emb, Gm17509, ENSMUSG00000097411, ENSMUSG00000025450, Gm48300,
Tcstv3, ENSMUSG00000072723, Gm26661, Gm8396, Rpp14, Kctd6, Fam107a, Rpl19-ps4, ENSMUSG00000098694, Rarb, Gm48162, ENSMUSG00000114296, Gm48321, ENSMUSG00000083606, Rtraf, Anxa7, Usp54, ENSMUSG00000099966, Gm47601, Gm29626, Gm18276, Rps24, ENSMUSG00000114288, Gm26660, ENSMUSG00000104183,
Zcchc24, Gm35217, Gm48005, Mustn1, ENSMUSG00000077212, Gm24916, Pbrm1, Gnl3, ENSMUSG00000088487, Gm49196, ENSMUSG00000115813, Drgx, Gm24998, Glud1, Shld2, Bmpr1a, Gm49012, Gm49025, Lrit1, Lrit2, Sh2d4b, Txndc16, Gnpnat1, ENSMUSG00000115209, ENSMUSG00000115275,
Gm15221, Cgrrf1, ENSMUSG00000061510, Gm24378, Gm48986, Gm49310, 4933429O19Rik, Armh4, Ccnb1ip1, Pip4p1, Slc39a2, Chd8, Gm43766, Slc7a7, Lrp10, ENSMUSG00000115767, Ajuba, Pabpn1, Gm49378, Mdp1, Gm25887, Nynrin, Gzmc, Gm16573, ENSMUSG00000101797,
Kcnrg, Mir16-1, Mir15a, Dleu2, Rnaseh2b, Pinx1, ENSMUSG00000114686, Extl3, Gm41177, ENSMUSG00000098479, ENSMUSG00000114878, Ccdc25, Adra1a, Gm20667, Gnrh1, Ccar2, Gm4240, Slc39a14, Piwil2, ENSMUSG00000077577, Nudt18, Dmtn, Xpo7, Itm2b, Esd,
Lrch1, Rubcnl, Snora31, Gm49003, Epsti1, Tnfsf11, Dgkh, Elf1, Sugt1, Mir759, Pcdh17, Gm32815, ENSMUSG00000115479, Gm37093, Gm41231, Commd6, 9330188P03Rik, Gpc5, Gpc6, Sox21, Sox21os1, Gm32093, Mbnl2, ENSMUSG00000097903, ENSMUSG00000115408,
Clybl, Gm5089, Ggact, 4930594M22Rik, Gm4823, Gm49286, Rimoc1, Gm2093, ENSMUSG00000077737, Gm49093, Gm20957, ENSMUSG00000089966, Gdnf, Nadk2, Gm21973, Rxfp3, Adamts12, Golph3, ENSMUSG00000104911, Gm49128, ENSMUSG00000115607, ENSMUSG00000097452, ENSMUSG00000115204, Retreg1, Sdc2,
Kcns2, Vps13b, Cox6c, Rnf19a, ENSMUSG00000115127, Grhl2, Gm16136, Gm16137, ENSMUSG00000097679, Klf10, Mir6951, Atp6v1c1, Gm49097, Dpys, Oxr1, Eny2, Nudcd1, Trps1, Mir1907, Rad21, Deptor, Gm7595, Has2os, Tbc1d31, Atad2,
Gm23475, Gm24041, Sqle, ENSMUSG00000101167, Dnaaf11, Mir30d, Gm37296, Mroh5, Lypd2, Gm17189, Ly6e, Naprt, ENSMUSG00000115946, Mir3079, Slc39a4, Kifc2, Foxh1, Gpt, Commd5, 1110038F14Rik, Gm49410, Gm22107, Lgals1, Sox10, ENSMUSG00000093223,
Gtpbp1, Nptxr, Cbx7, ENSMUSG00000116125, ENSMUSG00000088219, Mief1, Adsl, Mrtfa, 4930483J18Rik, Xpnpep3, St13, Gm22067, Tef, Gm49487, Cyp2d22, ENSMUSG00000098901, ENSMUSG00000116219, A4galt, ENSMUSG00000093243, ENSMUSG00000115925, Phf21b, Upk3a, Gm49523, Gtse1, Cerk,
Tafa5, Gm49472, Hdac10, Syt10, Gm15381, Slc2a13, ENSMUSG00000109770, Gm17546, Vdr, Tmem106c, Kmt2d, Gm49449, 4930578M01Rik, Mcrs1, 1700120C14Rik, Tmbim6, Gm17349, Fam186a, Gm21917, Tmprss12, Tfcp2, Krt73, Gm49434, Soat2, Itgb7,
Gm9918, Slc61a1, Pfdn5, Atf7, Hoxc4, D930007P13Rik, Gm57819, ENSMUSG00000005983, Ift38, ENSMUSG00000103481, 4930562C15Rik, Sec14l5, Gm25805, Snn, Txndc11, ENSMUSG00000080790, Gm33155, Gm25276, ENSMUSG00000099314, ENSMUSG00000089207, ENSMUSG00000098652, Abcc1, Gm7748, Pkp2, Dnm1l,
ENSMUSG00000116676, Ypel1, Ppil2, Rimbp3, Crkl, Prodh, Or2l13b, B3gnt5, Dvl3, Polr2h, Thpo, 9230117E06Rik, Ahsg, Hrg, Eif4a2, Rfc4, ENSMUSG00000116733, St6gal1, Masp1, Gm45338, Gmnc, Gm32312, Fgf12, Mb21d2, Hes1,
Atp13a3, Gm46560, Ncbp2, Ncbp2as2, ENSMUSG00000096112, Wdr53, Fbxo45, Lrch3, Slc12a8, Umps, Kalrn, E130310I04Rik, Gm25079, Gm23518, Parp14, Parp9, Dtx3l, Wdr5b, Fam162a, Mix23, ENSMUSG00000095851, Eaf2, Gm49599, Adprh, Cd80,
Timmdc1, ENSMUSG00000081651, Arhgap31, Drd3, Gramd1c, Rmp64, Cd200r3, ENSMUSG00000118485, Cd96, Nectin3, Dppa2, Retnla, Cd47, Bbx, Cblb, Nxpe3, Pcnp, Impg2, Or5k1b, Gabrr3, ENSMUSG00000089685, Gm49659, Usp25, ENSMUSG00000102267, Gm49604,
D16Ertd472e, Hemk2, ENSMUSG00000068067, Hunk, Mrap, Tmem50b, Kcne2, ENSMUSG00000116964, Runx1, Dop1b, Gm49641, Hmgn1, Ripk4, Prdm15, A630089N07Rik, ENSMUSG00000023795, ENSMUSG00000116838, ENSMUSG00000116691, Gm29719, ENSMUSG00000094603, 6530411M01Rik, Sod2, Prdm9, BC002059, Vmn2r90,
ENSMUSG00000098164, Zfp945, 6330415G19Rik, Gm49092, Gm7773, Gm53023, Flywch1, Gm49163, Elob, Prss41, Prss22, Tedc2, Ccnf, Rnps1, Mlst8, Ndufb10, Jpt2, Cramp1, Uqcc4, Gm25921, 4930541O19Rik, Gm50312, Rhot2, Nme4, Dusp1,
Gm50275, Ergic1, Nkx2-5, Gm20468, Syngap1, Itpr3os, Rps10, Rpl10a, Gm49889, ENSMUSG00000066170, ENSMUSG00000097714, Ppil1, Gm50068, Tbc1d22b, Tmem217, Tmem217b, Gm28052, Rnf8, ENSMUSG00000098374, ENSMUSG00000117376, ENSMUSG00000118119, Umodl1, Gm50108, Gm50455, Gm50107,
Pdxk-ps, ENSMUSG00000116414, Gm50050, Zfp763, Zfp81, Psmb8, Gpsm3, Ppt2, Fkbpl, Ehmt2, Ly6g6c, Ly6g6e, D17H6S53E, Gm20522, Bag6, Gm52987, ENSMUSG00000092409, Gm20442, Ier3, Dhx16, Ppp1r10, Mir1894, H2-T22, Gm6034, H2-T13,
Rpp21, ENSMUSG00000109188, ENSMUSG00000106106, Pla2g7, Enpp5, Supt3, Runx2, Gm35097, Tmem151b, Gm17080, Mymx, F630040K05Rik, Gm49805, Lrrc73, Tjap1, Mir6976, Rrp36, Gnmt, Ubr2, ENSMUSG00000062472, Guca1b, Gm21981, Gm20596, Treml2, Satb1,
Gm41600, Efhb, Rab5a, Sgo1, Gm49879, Ptprs, Dus3l, Crb3, Nudt12, ENSMUSG00000089586, Gm49862, Fer, Tmem232, Txndc2, ENSMUSG00000117229, Gm49925, Ddx11, Epb41l3, Tgif1, ENSMUSG00000097154, Myl12b, Myl12a, Gm49909, Myom1, Lpin2

Transcription factor: Otx2 (orthodenticle homeobox 2)
